# ZNF395 (zinc finger protein 395)

Organism: Homo sapiens
Source: ChEA3 tissue library, prostate
Content: genes co-expressed with the factor in samples of this tissue

Co-expressed genes (300):
HDAC5, ZBTB4, SCNN1B, NME4, SEMA4C, ATF6B, ZSCAN18, TEAD3, PHF1, IKBKB, PRKD2, ZC3H7B, EBF4, IGFBP5, TP53I11, ZDHHC1, ZSCAN1, NECTIN2, SRF, PPP1R1B, NOTCH3, NLGN2, HEXD, CADM4, NUCB1,
IRF9, MLLT6, CTDSP2, MAP1LC3A, SUN2, FURIN, SORBS3, OBSL1, CBX7, KANK1, LZTS2, DTX3, ADGRA2, NDRG1, ZNF135, MOB2, SYMPK, SLC23A2, HES1, TSPAN9, STRN4, PLXNA3, H1-0, MTMR3, DHX58,
TMUB2, GIGYF1, TMEM94, FBRS, RASD2, CFAP410, EYA2, CD99, MAU2, TNFSF10, FCGRT, INPPL1, CXADR, ADGRL2, CYTH2, EPHB6, SGSM2, SATB1, ASAP3, COL18A1, PIM3, PTK7, FAM193B, INSR, CTDSP1,
GGA2, PBX2, CAPN5, SEMA4D, NATD1, PDGFRB, MAPK8IP3, PCDH7, NR2F1, FBLN1, FHIP2B, SORL1, JUND, LIMS2, CALCOCO1, HLA-C, SLC2A10, DDAH2, KIF13B, BTNL2, ROR2, SNRNP70, PLPP5, SLC27A1, SHFL,
CUL9, YPEL3, SLC6A10P, SGSM3, TSKU, GOLGA6L16P, TOB2, CPXM1, KDM5D, STAT5B, RHBDF1, RP11-570J4.1, EZH1, ERBB2, PDE8B, PEX6, SHC2, STON1, FGFR2, WHRN, ANGPTL2, WNT5B, HLA-DRB9, STAT6, OGFR,
FGFR1, MYO15B, GSN, ACTG2, POFUT2, DOCK6, NFATC4, CA10, CAMSAP3, CLPTM1, CRAMP1, UBA7, ADCY5, SPEM1, OR4N4, P3H3, PML, BRD1, TAGLN, RBPMS, WNK4, CPAMD8, GALNT17, ARHGEF17, SLC37A1,
PILRB, CYTH1, SLC22A17, EGLN2, ZFP36L2, CNN1, APOL3, PBX3, PGAP3, JUNB, CRY2, CD74, LTBP4, ENG, PLXNB1, TNRC18, SCNN1G, CADPS2, FAM13A, ACTA2, IFITM1, VEGFA, SMO, ENTREP1, PNMA8B,
NPDC1, ZNF827, SLC24A3, PLPP2, RP11-294C11.3, ACSS1, DLGAP4, GAA, PPP6R2, SNX18P14, IGHV3-35, CYP27A1, NISCH, CYP4F32P, SOD3, SIX5, AC008268.2, UCKL1, HLA-E, KANSL3, TJAP1, CRAT, AC136616.1, FZD7, ENTPD6,
EMILIN1, FNBP1, GNPTG, IFT140, PREX1, GNAQ, DMPK, RNASET2, HLA-B, TLE4, CDY18P, MYO9B, KMT2B, ARFGAP2, AC171558.1, SAMD4B, KLC4, TMEM63A, THSD4, IL3RA, THRA, SH2B1, PLXNB2, BBS1, RASL12,
SERPING1, IRS1, BAHCC1, ATXN7L3, PCDHGC3, GABBR1, RGL2, SELENOW, FBXO32, AC103563.2, CST3, CLASRP, MSL1, TUBGCP6, ID4, RP11-958N24.1, TCF21, FBP1, DZIP1, PRKY, BST2, TNS1, GRAMD1A, TSPY9, PFKL,
EXD3, HGSNAT, DUSP1, FBXW4, KDM3A, NPR2, DHRS2, FOXP4, AC103563.3, EFEMP2, CPT1B, BTN3A1, DCAF12L2, MBD6, PRSS8, FAM107A, UBE2L6, MDK, VAMP2, SPSB3, SYNGR1, TPM2, FN3K, ZBTB47, VIPR1,
NXPH3, C1R, CIC, ARHGAP1, MEGF8, MAP3K5, KAT8, ME3, WNK2, ARGLU1, BCAM, FAM219A, USP9YP33, KISS1R, RP11-846F4.14, GMPR, RUSF1, FLNA, PIP5K1C, ADAM33, KANK2, IGHV3-47, SLC12A4, MATN2, NXF1
